Organism: Mus musculus
Source: Enrichr library MGI Mammalian Phenotype 2017
Set type: genes associated with a phenotype

Genes (70):
Hsf2, SLCO1B1, Tmprss15, Cacna1b, Sesn3, Slc12a1, Cacna2d3, Rab5a, Ush1c, Espnl, Nedd4l, Rxfp2, C9, Spns2, Elof1, Chek2, Ddost, Dnaaf2, Pcsk4, Rab40c, Irf8, Cyb5d1, Ydjc, Nacad, H1f10,
Ceacam16, Pex26, Slc24a5, Ajap1, Leprotl1, Itga8, Sptssa, Bach1, Gad2, Slc6a3, Myo7b, Myo7a, Lypd3, Cfap36, Cyp2c23, Hspa4l, Bbs4, Dusp4, Htr1f, Coq6, Anxa6, Fdxacb1, Slc5a2, Cltrn, Tmem151b,
Pola2, Kcnj1, Slc8a3, Wnk1, Pnmt, Rnf10, Sdha, C3, Cd84, Ncald, KCNE1B, Slc25a20, Chn1, Ca4, Cers5, Kif1b, C5ORF30, Gys2, Entpd1, Cdca5

Gene list: MP:0005633 increased circulating sodium level
